Organism: Homo sapiens
Source: Gene Ontology annotations
Aspect: biological process
Evidence codes: IBA biological aspect of ancestor; IDA direct assay; IEA electronic annotation; IMP mutant phenotype; ISS sequence or structural similarity; NAS non-traceable author statement

Genes annotated directly (18):
- CRY1 (cryptochrome circadian regulator 1): involved in, ISS; IEA
- C1QTNF12 (C1q and TNF related 12): involved in, IBA
- C1QTNF3 (C1q and TNF related 3): acts upstream of or within, IDA PMID:20952387 | involved in, IDA PMID:20952387; IEA
- USP7 (ubiquitin specific peptidase 7): involved in, IDA PMID:28655758
- NR0B1 (nuclear receptor subfamily 0 group B member 1): involved in, IDA PMID:19651776
- KAT2A (lysine acetyltransferase 2A): involved in, IDA PMID:16753578; IDA PMID:23142079
- SIRT6 (sirtuin 6): involved in, IDA PMID:23142079; IDA PMID:25009184
- MST1 (macrophage stimulating 1): involved in, IDA PMID:19720831
- SIK1 (salt inducible kinase 1): involved in, ISS; IEA
- PGP (phosphoglycolate phosphatase): involved in, IMP PMID:26755581
- INS (insulin): involved in, NAS PMID:11742412
- CLK2 (CDC like kinase 2): involved in, ISS
- TCF7L2 (transcription factor 7 like 2): involved in, IEA
- ERFE (erythroferrone): involved in, IBA
- GCK (glucokinase): involved in, IMP PMID:8878425
- ADIPOQ (adiponectin, C1Q and collagen domain containing): involved in, ISS PMID:12368907
- EP300 (EP300 lysine acetyltransferase): involved in, IDA PMID:30193097
- MTCL2 (microtubule crosslinking factor 2): involved in, IEA; ISS PMID:20813965

GO term: negative regulation of gluconeogenesis
Any process that stops, prevents, or reduces the frequency, rate or extent of gluconeogenesis.
Identifier: GO:0045721
Synonyms: down regulation of gluconeogenesis; down-regulation of gluconeogenesis; downregulation of gluconeogenesis
Parent terms: is a regulation of gluconeogenesis; is a negative regulation of biosynthetic process; is a negative regulation of carbohydrate metabolic process; is a negative regulation of small molecule metabolic process
Regulates: negatively regulates gluconeogenesis
